Organism: Homo sapiens
Source: miEAA, NPInter mature

microRNAs (4):
- hsa-miR-615-3p
- hsa-miR-503-3p
- hsa-miR-490-3p
- hsa-miR-153-3p

microRNA set: hsa circ 0072391
